Organism: Homo sapiens
Source: miEAA, miRPathDB GO Biological process mature

microRNAs (16):
- hsa-miR-125a-5p
- hsa-miR-145-5p
- hsa-miR-146a-5p
- hsa-miR-187-3p
- hsa-miR-199a-5p
- hsa-miR-200a-3p
- hsa-miR-203a-3p
- hsa-miR-205-5p
- hsa-miR-206
- hsa-miR-22-3p
- hsa-miR-29a-3p
- hsa-miR-29b-3p
- hsa-miR-4278
- hsa-miR-4799-5p
- hsa-miR-574-3p
- hsa-miR-576-5p

microRNA set: hormone secretion
